Organism: Drosophila melanogaster
Source: Alliance of Genome Resources disease annotations
Evidence codes: IEA electronic annotation

Associated genes (1):
- Abcd3 (ATP binding cassette subfamily D member 3): implicated via orthology, IEA based on ABCD3 (Hsa), Abcd3 (Mmu)

Disease: congenital bile acid synthesis defect 5
A congenital bile acid synthesis defect characterized by hepatomegaly, liver fibrosis and failure, splenomegaly, and elevated plasma levels of bile acid intermediates that has material basis in homozygous mutation in the ABCD3 gene on chromosome 1p21.
Identifier: DOID:0111066
Synonyms: ABCD3-RELATED CONDITION; CBAS5
Parent terms: is a congenital bile acid synthesis defect
